Disease: autosomal recessive intellectual developmental disorder 1
Species: Xenopus tropicalis
Database: Alliance of Genome Resources disease annotations
Description: An autosomal recessive intellectual developmental disorder that has material basis in homozygous mutation in the gene encoding neurotrypsin (PRSS12) on chromosome 4q25.
Identifier: DOID:0081177
Synonyms: intellectual disability, autosomal recessive 1; mental retardation, autosomal recessive 1; MRT1
Parent terms: is a autosomal recessive intellectual developmental disorder
Evidence codes: IEA electronic annotation

Associated genes (1):
- prss12 (serine protease 12): implicated via orthology, IEA based on PRSS12 (Hsa)
